MZF1 (myeloid zinc finger 1)
Homo sapiens, ChEA3, GTEx co-expression library

Content: the 300 genes whose expression follows the factor's most closely across GTEx samples

Co-expressed genes (300):
CDK10, RING1, SH2B1, LUC7L, PCED1A, TUBGCP6, NSUN5P1, SNRNP70, ZNF692, RBM10, CDK5RAP3, FCSK, ING5, ANKS3, WDR6, ZNF76, ZNF862, DMAP1, DDX56, NME3, LINC01089, ATG4B, CCNL2, EME2, PAN2,
AFG3L1P, NEIL1, RBCK1, RIC3, QTRT1, CDRT4, RHOT2, CLK2, ZNF875, ATN1, TMEM175, HSF4, C10orf95-AS1, CTBP1, WDR59, USP20, COG7, ZNF133, KAT2A, ZMIZ2, CCDC57, POGZ, PPP1R37, MRNIP, SUPT7L,
ZNF767P, ABCC10, RABL2B, DPH7, MIB2, AP1G2, TSC2, ZNF135, ZNF580, SAFB2, COQ4, MATCAP1, MSANTD2, ZNF334, ZNF83, PIGQ, P4HTM, WDR73, ZGLP1, ABCB8, DDX17, SYNE4, IDUA, MAMDC4, LENG8,
OSGEP, TDRP, RGL2, WBP1, CIRBP, CHKB, PTOV1, CELF6, PILRB, RSRP1, AKAP8L, HEMK1, PNISR, RHPN1, RXRB, DTX3, ZNF248, CABIN1, AHSA2P, FASTK, NAT9, MELTF-AS1, CXXC1, PIDD1, E4F1,
LRRC14, CPSF7, PABPN1, EXOC7, NOXA1, EOLA2-DT, AGAP6, BRF1, SGSM3, HDAC6, LZTR1, RTEL1, CAPN10, IFT140, PYGO2, STX16, MUTYH, PPP1R3E, PTPN23, SRSF5, ZNF444, APBB3, RAD51-AS1, AKT2, ZNF497,
NTN5, ZNF211, RBM6, NEURL4, CCDC24, SLC25A27, MEN1, VPS28, TIA1, WDR27, PSMA3-AS1, MARCHF9, RBM4B, NPDC1, OFD1, ZNF780B, RUSF1, MAN2C1, YJU2B, PAXX, PARP6, THOC1, COPS7B, ZNF814, HEXD,
TTC14, NINL, L3MBTL1, TMEM259, LEMD2, PRPF3, PPOX, ZNF512B, PHC1, TRMT2A, SPG7, RBM39, GTF3C5, SMPD4, PLXNB2, RAB11B, MTERF4, ZNF182, ZMAT1, AMT, DPP7, INTS11, ZFYVE27, PLXNA3, CROCCP3,
PABPC1L, CLASRP, USP21, EOLA1-DT, RECQL5, ING4, SLC35E2B, CUL7, ANKZF1, NXF1, EIF2S1, ZSWIM8, INTS3, SLC75A1, SRSF6, ZNF226, EXD3, WDR13, ZNF37BP, MBD6, CDK9, PRKRIP1, MTA1, SPOUT1, KCNC3,
TBCD, PLA2G6, ARRDC1-AS1, TMEM234, ZNF605, SLC26A11, GOLGA8A, GGA2, GOLGA8B, UNK, RBM19, TPCN1, ZNF540, D2HGDH, EPOR, RBM5, CNOT3, EFHC1, GATD1, ZNF140, ARFGAP1, TAF1C, ZNF493, TMEM129, TELO2,
VAMP7, GIGYF1, PNN, CROCC, INPP5E, PATZ1, ABCD4, CRELD1, ZNF517, LINC00665, AAAS, IRF3, RGL3, STAG3L5P, ZNF793, CDK3, HINFP, LRRC75B, PI4KB, PPP1R16A, TRIM52, HAUS2, DENND6B, KLF3-AS1, ATP13A1,
THUMPD3-AS1, ZFAND2B, MXD4, TTC28-AS1, MKRN7P, FAAP100, ZNF606, TMEM120B, TSC1, EBF4, NAA40, LINC00896, FAAH, RNASEH1, SGSM2, TMEM94, ACIN1, ARMCX4, VARS2, CFAP44, LCN12, CHD3, METTL25B, NPIPB5, BECN1,
LUC7L3, LINC01586, PNKP, DMTF1, PLEKHG4B, IARS2, GNAS, SNAP29, RABL2A, UEVLD, DFFB, FAAP20, ZNF789, TMEM147-AS1, FHIP2B, ZNF638, MHENCR, CUL9, FZR1, GHDC, IP6K2, MAPK8IP3, FKBP2, CFAP410, LRRC45
